Organism: Homo sapiens
Source: Harmonizome dataset CTD Gene-Disease Associations
Set type: disease
Association: gene-disease associations by manual literature curation
Measurement: association by literature curation

Genes (7):
LAMB1, ACTB, SHH, PAX6, ACTG1, ALDH7A1, GDF6

Set: Coloboma
An eye disease characterized by missing pieces of tissue in structures that form the eye, such as the iris, retina, choroid or optic disc. (Human Disease Ontology, DOID_12270)
Link: http://ctdbase.org/detail.go?type=disease&acc=MESH:D003103
